Organism: Mus musculus
Source: Gene Ontology annotations
Aspect: biological process
Evidence codes: EXP inferred from experiment; IDA direct assay; IEA electronic annotation; ISO sequence orthology

Genes annotated directly (2):
- Wnt3a (WNT family member 3A): involved in, EXP (occurs in glutamatergic synapse; occurs in hippocampal formation) PMID:16501258; IDA (occurs in glutamatergic synapse; occurs in hippocampal formation) PMID:16501258
- Jak2 (Janus kinase 2): involved in, ISO; IEA

GO term: regulation of postsynapse to nucleus signaling pathway
Any process that modulates the frequency, rate or extent of postsynapse to nucleus signaling pathway.
Identifier: GO:1905539
Synonyms: regulation of postsynaptic signaling to nucleus
Parent terms: is a regulation of signal transduction
Regulates: regulates postsynapse to nucleus signaling pathway
